Set: POLR1E
Species: Homo sapiens
Database: Enrichr library BioPlex 2017
Set type: proteins that physically interact with the named protein or belong to its complex
Resource: http://bioplex.hms.harvard.edu/

Genes (11):
- GPN3 (GPN-loop GTPase 3)
- IKZF5 (IKAROS family zinc finger 5)
- KBTBD7 (kelch repeat and BTB domain containing 7)
- LZTS2 (leucine zipper tumor suppressor 2)
- NFKBIB (NFKB inhibitor beta)
- POLR1C (RNA polymerase I and III subunit C)
- POLR2E (RNA polymerase II, I and III subunit E)
- RUNDC3A (RUN domain containing 3A)
- SKAP1 (src kinase associated phosphoprotein 1)
- TENT5A (terminal nucleotidyltransferase 5A)
- ZNF692 (zinc finger protein 692)
